Disease: plasmacytoma
Species: Xenopus laevis
Database: Alliance of Genome Resources disease annotations
Description: Any discrete, presumably solitary, mass of neoplastic PLASMA CELLS either in BONE MARROW or various extramedullary sites.
Identifier: DOID:3721
Synonyms: Plasma Cell Tumor; Plasma Cell Tumors; Plasmacytomas; Plasmocytoma; Plasmocytomas; solitary myeloma
Parent terms: is a lymphoproliferative syndrome; is a plasma cell neoplasm
Evidence codes: IEA electronic annotation

Associated genes (6):
- bcl2.L (B-cell CLL/lymphoma 2 L homeolog): implicated via orthology, IEA based on BCL2 (Hsa)
- bcl2.S (B-cell CLL/lymphoma 2 S homeolog): implicated via orthology, IEA based on BCL2 (Hsa)
- il6.L (interleukin 6 L homeolog): implicated via orthology, IEA based on IL6 (Hsa)
- il6.S (interleukin 6 S homeolog): implicated via orthology, IEA based on IL6 (Hsa)
- robo1.L (roundabout guidance receptor 1 L homeolog): implicated via orthology, IEA based on ROBO1 (Hsa)
- robo1.S (roundabout guidance receptor 1 S homeolog): implicated via orthology, IEA based on ROBO1 (Hsa)
